Organism: Homo sapiens
Source: Gene Ontology annotations
Aspect: biological process
Evidence codes: IBA biological aspect of ancestor; IDA direct assay; IEA electronic annotation; IGI genetic interaction; IMP mutant phenotype; ISS sequence or structural similarity; TAS traceable author statement

Genes annotated directly (22):
- MPV17: involved in, IMP PMID:25861990
- UBB (ubiquitin B): acts upstream of or within, IDA PMID:17571083
- BCO2 (beta-carotene oxygenase 2): involved in, IEA; ISS PMID:21106934
- PARK7 (Parkinsonism associated deglycase): involved in, IMP PMID:23743200
- PINK1 (PTEN induced kinase 1): involved in, IMP PMID:18560593; IMP PMID:21138942; IGI with BAG5 PMID:24475098
- PRDX3 (peroxiredoxin 3): involved in, IMP PMID:12011429
- SOD1 (superoxide dismutase 1): involved in, IMP PMID:16790527
- PYCR1 (pyrroline-5-carboxylate reductase 1): involved in, IMP PMID:23743200
- PRELID1 (PRELI domain containing 1): involved in, IDA PMID:21364629
- SPART (spartin): acts upstream of or within, IMP PMID:21559443
- BAK1 (BCL2 antagonist/killer 1): involved in, IDA PMID:9843949
- BCL2L1 (BCL2 like 1): involved in, IDA PMID:9843949
- BAX (BCL2 associated X, apoptosis regulator): involved in, IDA PMID:9843949
- SLC4A11 (solute carrier family 4 member 11): involved in, IMP PMID:28642546
- BCL2 (BCL2 apoptosis regulator): involved in, IEA; ISS PMID:9843949
- PPA2 (inorganic pyrophosphatase 2): involved in, IMP PMID:27523598
- OPRD1 (opioid receptor delta 1): involved in, IDA (part of cellular response to hypoxia) PMID:24613828
- PID1 (phosphotyrosine interaction domain containing 1): involved in, TAS PMID:20165904; IEA; ISS
- STOX1 (storkhead box 1): involved in, IMP (occurs in trophoblast cell) PMID:24738702
- TUSC2 (tumor suppressor 2, mitochondrial calcium regulator): involved in, IBA
- CCN6 (cellular communication network factor 6): involved in, IMP PMID:27252383
- RTL10 (retrotransposon Gag like 10): involved in, IMP PMID:23055042

Genes annotated directly: involved in, IEA (5):
- MUL1 (mitochondrial E3 ubiquitin protein ligase 1)
- ADORA2A (adenosine A2a receptor)
- UCP2 (uncoupling protein 2)
- SMAD3 (SMAD family member 3)
- PRKN (parkin RBR E3 ubiquitin protein ligase)

Further genes annotated to more specific terms (32):
MFN1 MLLT11 BNIP3L KDR BNIP3 PIP5KL1 MAPT DCN NDUFC2 ADCY10 PMAIP1 BOK ABL1 ARL6IP5 ABCD1 SLC25A27 IFI6 PARP1 GOT1 TSPO SRC HNF1A LRRK2 MYOC CDKN2A
BAD RNF122 ALB ATP5IF1 FZD9 MIR181B1 VCP

GO term: regulation of mitochondrial membrane potential
Any process that modulates the establishment or extent of the mitochondrial membrane potential, the electric potential existing across the mitochondrial membrane arising from charges in the membrane itself and from the charges present in the media on either side of the membrane.
Identifier: GO:0051881
Parent terms: is a regulation of membrane potential
Child terms with annotated genes: negative regulation of mitochondrial membrane potential (12); positive regulation of mitochondrial membrane potential (6); mitochondrial depolarization (3); regulation of mitochondrial depolarization (16)
